Organism: Homo sapiens
Source: Harmonizome dataset DISEASES Text-mining Gene-Disease Association Evidence Scores
Set type: disease
Association: gene-disease associations from automated text-mining of biomedical literature
Measurement: association by text-mining

Genes (85):
- CD4 (CD4 molecule)
- REL (REL proto-oncogene, NF-kB subunit)
- ACP3 (acid phosphatase 3)
- POLR3B (RNA polymerase III subunit B)
- CD80 (CD80 molecule)
- CLEC7A (C-type lectin domain containing 7A)
- RELB (RELB proto-oncogene, NF-kB subunit)
- GPR75 (G protein-coupled receptor 75)
- TNFRSF1B (TNF receptor superfamily member 1B)
- ERC2 (ELKS/RAB6-interacting/CAST family member 2)
- BCAT2 (branched chain amino acid transaminase 2)
- TNF (tumor necrosis factor)
- HSPD1 (heat shock protein family D (Hsp60) member 1)
- INVS (inversin)
- CLEC6A (C-type lectin domain containing 6A)
- ALPG (alkaline phosphatase, germ cell)
- ALPP (alkaline phosphatase, placental)
- ALPL (alkaline phosphatase, biomineralization associated)
- PSMB1 (proteasome 20S subunit beta 1)
- RPS19 (ribosomal protein S19)
- BCAT1 (branched chain amino acid transaminase 1)
- FCMR (Fc mu receptor)
- H1-2 (H1.2 linker histone, cluster member)
- LTB4R (leukotriene B4 receptor)
- ERVW-1 (endogenous retrovirus group W member 1, envelope)
- BBS9 (Bardet-Biedl syndrome 9)
- ALOX5 (arachidonate 5-lipoxygenase)
- TNFAIP2 (TNF alpha induced protein 2)
- MGAT4C (MGAT4 family member C)
- RELA (RELA proto-oncogene, NF-kB subunit)
- SKI (SKI proto-oncogene)
- POMC (proopiomelanocortin)
- VEGFA (vascular endothelial growth factor A)
- NT5E (5'-nucleotidase ecto)
- IFNG (interferon gamma)
- FGL2 (fibrinogen like 2)
- ALB (albumin)
- CD79A (CD79a molecule)
- CD3E (CD3 epsilon subunit of T-cell receptor complex)
- RAET1E (retinoic acid early transcript 1E)
- CSF2 (colony stimulating factor 2)
- CFAP74 (cilia and flagella associated protein 74)
- HSD11B2 (hydroxysteroid 11-beta dehydrogenase 2)
- NADK (NAD kinase)
- STYK1 (STY kinase 1)
- GUSB (glucuronidase beta)
- H2BC26 (H2B clustered histone 26)
- H2BC18 (H2B clustered histone 18)
- H2BC1 (H2B clustered histone 1)
- H2BC9 (H2B clustered histone 9)
- H2BC5 (H2B clustered histone 5)
- TNFRSF1A (TNF receptor superfamily member 1A)
- TIPARP (TCDD inducible poly(ADP-ribose) polymerase)
- TRIM37 (tripartite motif containing 37)
- KLHL27 (kelch like family member 27)
- B4GALNT2 (beta-1,4-N-acetyl-galactosaminyltransferase 2 (SID blood group))
- H2BC7 (H2B clustered histone 7)
- H2BC4 (H2B clustered histone 4)
- SMUG1 (single-strand-selective monofunctional uracil-DNA glycosylase 1)
- FTH1 (ferritin heavy chain 1)
- FTL (ferritin light chain)
- ARPP21 (cAMP regulated phosphoprotein 21)
- THY1 (Thy-1 cell surface antigen)
- HOXA1 (homeobox A1)
- CFI (complement factor I)
- LST1 (leukocyte specific transcript 1)
- DSPP (dentin sialophosphoprotein)
- SLC1A5 (solute carrier family 1 member 5)
- FPR1 (formyl peptide receptor 1)
- CSN1S1 (casein alpha s1)
- TLR2 (toll like receptor 2)
- ATP11A (ATPase phospholipid transporting 11A)
- APOD (apolipoprotein D)
- VAV1 (vav guanine nucleotide exchange factor 1)
- IFNGR1 (interferon gamma receptor 1)
- GOT1 (glutamic-oxaloacetic transaminase 1)
- DHFR (dihydrofolate reductase)
- CAT (catalase)
- LGALS3 (galectin 3)
- NFKB1 (nuclear factor kappa B subunit 1)
- TF (transferrin)
- GOT2 (glutamic-oxaloacetic transaminase 2)
- PDCD1 (programmed cell death 1)
- PRSS21 (serine protease 21)
- CENPV (centromere protein V)

Gene list: histoplasmosis
A primary systemic mycosis that results_in systemic fungal infection, has_material_basis_in Histoplasma capsulatum var capsulatum or has_material_basis_in Histoplasma capsulatum var duboisii, transmitted_by airborne spores and has_symptom nonproductive cough, has_symptom headache, has_symptom loss of appetite and has_symptom muscle pains. (Human Disease Ontology, DOID_1731)
